Organism: Homo sapiens
Source: KEA3, Cheng.PPI library
Content: binding partners compiled by Cheng and colleagues

Interacting proteins (28):
BLNK, NCK1, LCP2, SCN9A, SRC, TMEM101, MAP3K11, SYK, PIK3R1, PLCG1, CRK, GRAP2, LYN, EGFR, GRB2, ABL1, DBNL, CARD11, DAPP1, MAP3K7, PPP4C, LAT, CRKL, FYN, CASP3,
COPS5, HCLS1, SHC1

Kinase: MAP4K1 (mitogen-activated protein kinase kinase kinase kinase 1)
